Organism: Homo sapiens
Source: Enrichr library Rummagene transcription factors
Set type: gene sets mined from supplementary tables of open-access papers
Resource: https://rummagene.com/

Genes (150):
ZNF268 ZNF208 ZNF18 ZNF708 ZNF213 ZNF790 ZNF248 ZNF562 ZFP14 ZNF735 PRDM7 ZNF333 ZNF354A ZNF597 ZNF274 ZNF585A ZKSCAN8 ZNF429 ZKSCAN7 ZNF566 ZNF473 ZNF484 ZNF117 ZNF606 ZNF773
ZNF212 ZNF605 ZNF382 ZNF746 ZNF266 ZNF679 ZNF250 ZFP90 ZNF189 ZNF880 ZNF718 ZIK1 ZNF286A ZNF2 ZNF436 ZNF641 ZNF99 ZNF493 ZNF445 ZNF879 ZNF431 ZNF160 ZFP28 ZKSCAN2 ZNF841
ZNF786 ZKSCAN5 ZNF182 ZNF334 ZNF7 ZNF846 ZNF585B ZNF764 ZNF124 ZNF561 ZNF716 ZNF347 ZNF583 ZNF202 ZNF729 ZNF91 ZNF558 ZNF780B ZNF420 ZNF394 ZNF777 ZNF90 ZNF235 ZNF732 ZNF569
ZNF169 ZNF267 ZNF383 ZNF45 ZNF496 ZNF180 ZNF878 ZFP92 ZNF791 ZNF107 ZNF600 ZNF780A ZNF324 ZNF286B ZNF689 ZNF655 ZNF251 KRABD5 ZNF483 ZNF707 ZNF446 ZNF607 ZNF728 ZNF205 ZNF184
ZFP57 ZNF354B ZNF490 ZNF418 ZNF419 ZKSCAN1 ZNF136 ZNF354C ZFP1 ZNF8 ZNF595 ZFP82 RBAK ZNF282 ZNF398 ZNF287 ZNF670 PRDM9 ZNF25 ZNF12 ZNF284 ZNF324B ZKSCAN4 ZNF506 ZNF836
ZNF426 ZNF665 ZNF317 ZNF726 ZNF551 ZFP30 ZNF454 ZNF471 ZFP69 ZNF582 ZKSCAN3 ZNF275 PEG3 ZNF852 ZNF688 ZNF722 ZNF221 ZFP37 ZNF709 ZNF557 ZNF263 ZNF121 ZNF3 ZNF667 ZNF486

Gene list: PMC4889920-supp Gkw096 nar-03505-x-2015-File018.xlsx-Target Genes Per GO class-HKR1 ZNF875
Study: PMC4889920
